neurofilament
Homo sapiens, Harmonizome dataset COMPARTMENTS Curated Protein Localization Evidence Scores

A type of intermediate filament found in the core of neuronal axons. Neurofilaments are heteropolymers composed of three type IV polypeptides: NF-L, NF-M, and NF-H (for low, middle, and high molecular weight). Neurofilaments are responsible for the radial growth of an axon and determine axonal diameter. (Gene Ontology, GO_0005883)

Set type: cellular component
Association: protein-cellular component associations by integrating evidence from manual literature curation
Measurement: association by literature curation

Genes (8):
DLGAP2 NEFL NEFH NEFM INA LDLRAP1 NRP1 PRPH
